GO term: rDNA protrusion
Species: Candida albicans SC5314
Database: Gene Ontology annotations
Description: Any of the tandem arrays of rDNA localized at the periphery of the nucleus and protruding into the nucleolus, and associated proteins. May be visible as a single or double spot by DAPI staining.
Identifier: GO:0030875
Synonyms: ribosomal DNA protrusion
Parent terms: is a cellular anatomical structure; part of nucleolar chromatin
Aspect: cellular component
Evidence codes: IEA electronic annotation

Genes annotated directly (1):
- CDC54 (MCM DNA helicase complex subunit): located in, IEA
